Organism: Homo sapiens
Source: miEAA, NPInter mature

microRNAs (27):
hsa-miR-1205, hsa-miR-1227-3p, hsa-miR-1264, hsa-miR-1305, hsa-miR-143-3p, hsa-miR-196b-3p, hsa-miR-2115-3p, hsa-miR-24-2-5p, hsa-miR-27b-3p, hsa-miR-31-5p, hsa-miR-361-3p, hsa-miR-365a-3p, hsa-miR-365b-3p, hsa-miR-376a-3p, hsa-miR-376b-3p, hsa-miR-409-5p, hsa-miR-4252, hsa-miR-4458, hsa-miR-4500, hsa-miR-455-3p, hsa-miR-4770, hsa-miR-509-3-5p, hsa-miR-603, hsa-miR-607, hsa-miR-6088,
hsa-miR-646, hsa-miR-758-3p

microRNA set: GYG1
